Organism: Homo sapiens
Source: ChEA3 tissue library, circulatory
Content: genes co-expressed with the factor in samples of this tissue

Co-expressed genes (300):
RLIM, RBM27, ZNF451, SP3, OTULIN, LIN7C, PALS2, HAPSTR1, RIF1, APPL1, ZNF850, RBAK, PIK3C3, CCNT1, PPP4R2, DCUN1D1, ZNF765, CEP97, ZNF426, CEP57L1, TBL1XR1, CUL5, MED13, TMEM67, SIKE1,
CACUL1, VCPIP1, CTDSPL2, ZYG11B, SMAD4, HACE1, ERCC6L2, PPP1R12A, ZNF813, POLK, ERBIN, BRWD1, VPS54, KRR1, GTPBP10, UBE3A, ZNF568, MED17, ZBTB24, ITCH, FAM135A, SMAD2, PTBP2, TRIM33, NAA25,
ZNF788P, TAOK1, FMR1, AGTPBP1, FER, SMAD5, ZNF200, GK5, PTPN4, PPM1A, ZNF829, SLC60A2, SPOPL, SLC35A3, ZZZ3, PPP6R3, ZNF780A, CNTLN, ZNF24, FSD1L, GDAP2, PTCD3, RICTOR, ZNF252P, ARID2,
GCFC2, ZNF224, ANGEL2, PTAR1, ANKRD13C, FEM1B, NAPG, NCOA3, METTL15, SOCS6, STXBP4, DNAJB14, MORC3, OPA1, CCSAP, RUFY2, DCUN1D4, ARMC8, ZFX, USP45, MAPKAPK5, ALG10B, CHIC1, DYRK1A, MRE11,
DNAL1, NEK4, NUFIP2, DIS3, SBNO1, CCNC, PDS5B, RBM12B, TOR1AIP2, PTPDC1, CREB1, QSER1, ZNF555, MFN1, MRPL42, ZNF557, ZNF780B, TTC39B, PYGO1, CNOT2, MMS22L, ZNF776, SMC5, RMP64, XRN1,
INPP5B, ACAP2, ZNF234, RANBP17, CIBAR1, EPS15, THAP5, SOCS4, USP37, ZNF626, ATAD2B, ZNF566, CLOCK, ZNF570, MTX3, THUMPD1, ZNF28, ZNF587B, UBE3D, KIAA0825, ZNF761, FOXN2, UBXN2A, CHD1, MATR3,
ZNF283, RLF, TASOR, ZNF12, MCPH1, PIK3CA, ZFP30, ZNF225, RAB11FIP2, ZNF667, TMED8, METTL6, SCLT1, DNAJC24, KANSL1L, S100PBP, ZNF638, RAPGEF6, LARP1B, ARIH1, ZDHHC17, UBR2, ESCO1, ZNF264, E2F5,
REST, PEX13, MTHFD2L, PIAS2, RC3H1, ASCC1, MLH3, BLTP3B, RNF217, MRPS30, EXOC8, ODF2L, MTERF1, TBC1D32, ZNF347, AGO3, LTN1, ZC3H14, PUS7L, CEP95, OXR1, ZFYVE16, ZNF529, CPLANE1, ZNF654,
ZNF674, ZNF644, KLHL15, HSPA8P19, TYW5, ZNF548, TUBE1, TAF1D, MYO9A, CEP295, PDZD8, ZNF614, ZNF562, ABRAXAS1, MGA, CASD1, EXOSC6, ZNF37A, CTD-2245F17.3, ZNF440, USP33, KATNBL1, PTEN, ZBTB11, DCAF16,
RAB3IP, FBXO3, MIB1, DENND6A, WDR89, ZNF549, PDXDC2P, MTO1, DICER1, RP11-113D6.10, PANK3, ZNF605, ZNF800, ZNF292, ZNF808, IL1RAP, OTUD7B, ZNF320, SHPRH, INO80D, ZNF714, FAM227A, USP24, ZNF546, ZNF441,
PHF20L1, SENP6, ZHX1, ZBTB35, ZNF124, UBE2D3, RO60, SAMD8, LPGAT1, PPIP5K2, ZNF480, FBXL3, CCDC171, ASPA, SRFBP1, CCDC30, SEPSECS, ZMYM6, SREK1, MKLN1, ZMYM2, U2SURP, DMXL1, MTMR9, GPATCH2L,
TIMM23B, PAPOLG, MPHOSPH9, USP15, LRIG2, FBXL4, DST, N4BP2, CEP152, CEP44, PPP1CB, FAM204A, CEP350, NAPB, RP11-504P24.3, AFG2A, MYSM1, SLC25A16, THAP6, POC1B, GLB1L3, SOS2, KIF27, RP11-214J9.1, ZBTB10

Transcription factor: ZNF639 (zinc finger protein 639)
